Organism: Homo sapiens
Source: DGIdb

Targets (12):
- AKR1B10 (aldo-keto reductase family 1 member B10): DTC
- GSK3B (glycogen synthase kinase 3 beta): DTC
- HDAC1 (histone deacetylase 1): DTC
- HDAC3 (histone deacetylase 3): DTC
- HDAC4 (histone deacetylase 4): DTC
- HDAC5 (histone deacetylase 5): DTC
- HDAC6 (histone deacetylase 6): DTC
- HSD11B1 (hydroxysteroid 11-beta dehydrogenase 1): DTC
- PPARA (peroxisome proliferator activated receptor alpha): DTC
- PTGS1 (prostaglandin-endoperoxide synthase 1): DTC
- PTGS2 (prostaglandin-endoperoxide synthase 2): DTC
- PTPN1 (protein tyrosine phosphatase non-receptor type 1): DTC

Compound: URSOLIC ACID
